Relations of Homo sapiens MRPL20 in curated interaction databases, through Pathway Commons

MRPL20 interacts with AARS2 (BioGRID) [PMID 34079125]; ACAD9 (BioGRID) [PMID 32877691]; ACP1 (IntAct/BioGRID/HPRD) [PMID 16169070]; AKAP1 (BioGRID) [PMID 34079125]; APOBEC3D (BioGRID) [PMID 33961781]; APP (BioGRID) [PMID 21832049]; ATAD3A (IntAct) [PMID 22453275]; AUH (BioGRID) [PMID 32877691]; AURKAIP1 (IntAct) [PMID 32737313]; C1QBP (BioGRID) [PMID 32877691]; CALM1 (BioGRID/HPRD) [PMID 16169070]; CALM2 (IntAct/BioGRID/HPRD) [PMID 16169070]; CALM3 (BioGRID/HPRD) [PMID 16169070]; CAPZB (IntAct/BioGRID/HPRD) [PMID 16169070]; CASQ2 (IntAct/BioGRID) [PMID 26186194, 28514442, 33961781]; CCDC90B (BioGRID) [PMID 32877691]; CCNF (BioGRID) [PMID 36114006]; CHCHD1 (IntAct/BioGRID) [PMID 32737313, 32877691]; COX8A (BioGRID) [PMID 34079125]; CS (BioGRID) [PMID 32877691, 34079125]; CTPS1 (BioGRID) [PMID 35271311]; CYLD (BioGRID) [PMID 27591049]; DAP3 (IntAct) [PMID 20186120, 32737313]; DDX28 (BioGRID) [PMID 32877691]; DHX30 (BioGRID) [PMID 32877691].
MRPL20 interacts with DNAJC15 (BioGRID) [PMID 33957083]; DNAJC19 (BioGRID) [PMID 33957083]; DUSP23 (IntAct/BioGRID) [PMID 21900206]; ECI2 (IntAct) [PMID 29426014]; EED (BioGRID) [PMID 24457600]; EPS8 (IntAct/BioGRID/HPRD) [PMID 16169070]; ERCC6 (BioGRID) [PMID 31722399]; FAHD1 (BioGRID) [PMID 33961781]; FASTKD2 (BioGRID) [PMID 32877691]; FASTKD5 (BioGRID) [PMID 32877691]; FOXB1 (IntAct/BioGRID) [PMID 25609649]; FTL (BioGRID) [PMID 33961781]; GADD45GIP1 (IntAct/BioGRID) [PMID 25278503, 28892042, 32737313, 33961781]; GATD3 (BioGRID) [PMID 32877691]; GFM1 (IntAct/BioGRID) [PMID 32737313, 32877691]; GFM2 (BioGRID) [PMID 32877691]; GRSF1 (BioGRID) [PMID 32877691]; H1-6 (IntAct/BioGRID) [PMID 24981860]; H1-7 (BioGRID) [PMID 33961781]; HINT2 (BioGRID) [PMID 32877691]; HSCB (BioGRID) [PMID 33957083]; HSPD1 (IntAct/BioGRID) [PMID 29568061]; ILF3 (BioGRID) [PMID 22939629]; IPO5 (BioGRID) [PMID 33961781, 35271311]; ITSN1 (IntAct/BioGRID/HPRD) [PMID 16169070].
MRPL20 interacts with KLF15 (IntAct/BioGRID) [PMID 35140242]; LARP7 (BioGRID) [PMID 29845934]; LIN28A (BioGRID) [PMID 33961781]; LONP1 (BioGRID) [PMID 32877691]; LRPPRC (BioGRID) [PMID 32877691]; LRRK2 (IntAct) [PMID 31046837]; LSM14A (BioGRID) [PMID 35271311]; MALSU1 (IntAct/BioGRID) [PMID 28892042, 33961781]; MAP3K7 (BioGRID) [PMID 36736316]; MCUB (BioGRID) [PMID 32877691]; MDH2 (BioGRID) [PMID 32877691]; METTL15 (BioGRID) [PMID 32877691]; METTL17 (BioGRID) [PMID 32877691]; MGST3 (IntAct) [PMID 29568061]; MIEF1 (IntAct) [PMID 28892042]; MIS12 (IntAct/BioGRID) [PMID 24981860]; MRM1 (BioGRID) [PMID 29568061]; MRPL1 (IntAct/BioGRID) [PMID 26496610]; MRPL10 (IntAct/BioGRID) [PMID 25278503, 28514442, 28892042, 32737313, 33961781]; MRPL11 (IntAct/BioGRID) [PMID 25278503, 28892042, 32737313, 32877691]; MRPL12 (IntAct/BioGRID) [PMID 28514442, 32737313, 33961781]; MRPL13 (IntAct/BioGRID) [PMID 25278503, 28892042, 32737313, 33961781]; MRPL14 (IntAct) [PMID 25278503, 28892042, 32737313]; MRPL15 (IntAct/BioGRID) [PMID 25278503, 26344197, 28892042, 32737313]; MRPL16 (IntAct) [PMID 25278503, 28892042, 32737313].
MRPL20 interacts with MRPL17 (IntAct) [PMID 25278503, 28892042, 32737313]; MRPL18 (IntAct/BioGRID) [PMID 24981860, 25278503, 26344197, 28892042, 33961781]; MRPL19 (IntAct/BioGRID) [PMID 24981860, 25278503, 28892042, 32737313]; MRPL2 (IntAct/BioGRID) [PMID 25278503, 28892042, 32737313, 33961781]; MRPL21 (IntAct/BioGRID) [PMID 25278503, 28514442, 28892042, 32737313, 33961781]; MRPL22 (IntAct) [PMID 25278503, 28892042]; MRPL23 (IntAct/BioGRID) [PMID 25278503, 28892042, 32737313, 33961781]; MRPL24 (IntAct) [PMID 25278503, 28892042, 32737313]; MRPL27 (IntAct/BioGRID) [PMID 24981860, 25278503, 28892042, 32737313, 33961781]; MRPL28 (IntAct/BioGRID) [PMID 25278503, 26186194, 28892042, 32737313, 33961781]; MRPL3 (IntAct) [PMID 20186120, 25278503, 28892042, 32737313]; MRPL30 (IntAct/BioGRID) [PMID 25278503, 28892042, 32737313, 33961781]; MRPL32 (IntAct) [PMID 25278503, 28892042, 32737313]; MRPL33 (IntAct/BioGRID) [PMID 25278503, 28892042, 32737313, 33961781]; MRPL34 (IntAct) [PMID 25278503, 28892042, 32737313]; MRPL35 (IntAct/BioGRID) [PMID 25278503, 28514442, 28892042, 32737313, 33961781]; MRPL36 (IntAct) [PMID 25278503, 28892042, 32737313]; MRPL37 (IntAct/BioGRID) [PMID 25278503, 28892042, 32737313, 33961781]; MRPL38 (IntAct/BioGRID) [PMID 24981860, 25278503, 28892042, 32737313]; MRPL39 (IntAct/BioGRID) [PMID 25278503, 26186194, 28514442, 28892042, 32737313, 33961781]; MRPL4 (IntAct/BioGRID) [PMID 24981860, 25278503, 26186194, 26344197, 28514442, 28892042 and 2 more]; MRPL40 (IntAct) [PMID 25278503, 28892042, 32737313]; MRPL41 (IntAct/BioGRID) [PMID 25278503, 28514442, 28892042, 32737313, 33961781]; MRPL42 (IntAct/BioGRID) [PMID 25278503, 28514442, 28892042, 32737313, 33961781]; MRPL43 (IntAct/BioGRID) [PMID 24981860, 25278503, 26186194, 28514442, 28892042, 32737313 and 1 more].
MRPL20 interacts with MRPL44 (IntAct/BioGRID) [PMID 24981860, 25278503, 28892042, 32737313]; MRPL45 (IntAct) [PMID 25278503, 28892042, 32737313]; MRPL46 (IntAct/BioGRID) [PMID 25278503, 28892042, 32737313, 33961781]; MRPL47 (IntAct/BioGRID) [PMID 25278503, 26186194, 28514442, 28892042, 32737313, 33961781]; MRPL48 (IntAct) [PMID 25278503, 28892042, 32737313]; MRPL49 (IntAct) [PMID 25278503, 28892042, 32737313]; MRPL50 (IntAct/BioGRID) [PMID 25278503, 26496610, 28514442, 28892042, 32737313, 33961781]; MRPL51 (IntAct/BioGRID) [PMID 25278503, 28892042, 32737313, 33961781]; MRPL52 (IntAct/BioGRID) [PMID 25278503, 28892042, 33961781]; MRPL53 (IntAct/BioGRID) [PMID 25278503, 28892042, 32737313, 33961781]; MRPL54 (IntAct) [PMID 28892042, 32737313]; MRPL55 (IntAct) [PMID 28892042, 32737313]; MRPL57 (IntAct) [PMID 25278503, 28892042, 32737313]; MRPL58 (IntAct/BioGRID) [PMID 20186120, 25278503, 28892042, 32737313, 32877691]; MRPL9 (IntAct/BioGRID) [PMID 25278503, 26496610, 28892042, 32737313]; MRPS10 (IntAct) [PMID 32737313]; MRPS11 (IntAct) [PMID 32737313]; MRPS12 (IntAct/BioGRID) [PMID 32737313, 32877691]; MRPS14 (IntAct) [PMID 32737313]; MRPS15 (IntAct) [PMID 32737313]; MRPS16 (IntAct) [PMID 32737313]; MRPS17 (IntAct) [PMID 32737313]; MRPS18A (IntAct/BioGRID) [PMID 25278503, 28892042, 32737313, 33961781]; MRPS18B (IntAct) [PMID 32737313]; MRPS18C (IntAct) [PMID 32737313].
MRPL20 interacts with MRPS2 (IntAct) [PMID 32737313]; MRPS21 (IntAct) [PMID 32737313]; MRPS22 (IntAct) [PMID 32737313]; MRPS23 (IntAct) [PMID 32737313]; MRPS24 (IntAct) [PMID 32737313]; MRPS25 (IntAct) [PMID 32737313]; MRPS26 (IntAct/BioGRID) [PMID 32737313, 32877691]; MRPS27 (IntAct) [PMID 32737313]; MRPS28 (IntAct) [PMID 32737313]; MRPS30 (IntAct/BioGRID) [PMID 25278503, 26186194, 28514442, 28892042, 32737313, 33961781]; MRPS31 (IntAct) [PMID 32737313]; MRPS33 (IntAct) [PMID 32737313]; MRPS34 (IntAct) [PMID 32737313]; MRPS35 (IntAct) [PMID 32737313]; MRPS5 (IntAct) [PMID 32737313]; MRPS6 (IntAct) [PMID 32737313]; MRPS7 (IntAct) [PMID 32737313]; MRPS9 (IntAct) [PMID 32737313]; MRRF (BioGRID) [PMID 32877691]; MTERF3 (BioGRID) [PMID 32877691]; MTFMT (BioGRID) [PMID 32877691]; MTG2 (BioGRID) [PMID 32877691]; MTIF2 (BioGRID) [PMID 32877691]; MTIF3 (BioGRID) [PMID 32877691]; MTNAP1 (BioGRID) [PMID 32877691].
MRPL20 interacts with MTRES1 (BioGRID) [PMID 32877691]; MTRF1 (BioGRID) [PMID 32877691]; MTRF1L (BioGRID) [PMID 32877691]; MTRFR (BioGRID) [PMID 32877691]; MYC (BioGRID) [PMID 35013218]; MYCN (BioGRID) [PMID 35013218]; NDUFAB1 (IntAct) [PMID 28892042]; NFX1 (BioGRID) [PMID 31059266]; NGRN (BioGRID) [PMID 32877691]; NPM1 (BioGRID) [PMID 35271311]; NPM3 (IntAct/BioGRID) [PMID 24981860]; OCIAD1 (BioGRID) [PMID 32877691]; OXA1L (BioGRID) [PMID 20601428]; PDHA1 (BioGRID) [PMID 34079125]; PEX19 (IntAct/BioGRID) [PMID 26186194, 28514442, 33961781]; PIPSL (BioGRID) [PMID 33961781]; PMPCA (BioGRID) [PMID 32877691]; PMPCB (BioGRID) [PMID 32877691]; PRKN (BioGRID) [PMID 35256949]; PRR3 (BioGRID) [PMID 33961781]; PSME3 (BioGRID) [PMID 35271311]; PTCD3 (IntAct) [PMID 32737313]; RARA (BioGRID) [PMID 35271311]; RBMS2 (BioGRID) [PMID 33961781]; RBMS3 (BioGRID) [PMID 33961781].
MRPL20 interacts with RC3H1 (BioGRID) [PMID 30209976]; RCC1L (BioGRID) [PMID 27667664]; RHOG (BioGRID) [PMID 31871319]; RHOT2 (IntAct/BioGRID) [PMID 28514442, 32877691, 33961781]; RPL10 (BioGRID) [PMID 33961781]; RPL13 (BioGRID) [PMID 26186194]; RPL13A (BioGRID) [PMID 33961781]; RPL17 (BioGRID) [PMID 33961781]; RPL18 (IntAct/BioGRID) [PMID 28514442, 33961781]; RPL19 (BioGRID) [PMID 33961781]; RPL26 (BioGRID) [PMID 33961781]; RPL27A (BioGRID) [PMID 33961781]; RPL35 (BioGRID) [PMID 33961781]; RPL37 (BioGRID) [PMID 33961781]; RPN2 (BioGRID) [PMID 36168628]; RPS8 (BioGRID) [PMID 26186194]; RPUSD3 (BioGRID) [PMID 32877691]; RPUSD4 (BioGRID) [PMID 32877691]; SDHB (BioGRID) [PMID 22939629]; SLC25A3 (BioGRID) [PMID 22939629]; SLIRP (BioGRID) [PMID 32877691]; SNRNP70 (BioGRID) [PMID 29802200]; SRSF3 (BioGRID) [PMID 33961781]; SRSF5 (BioGRID) [PMID 33961781]; SRSF7 (BioGRID) [PMID 33961781].
MRPL20 interacts with SSBP1 (BioGRID) [PMID 32877691]; SURF1 (BioGRID) [PMID 32877691]; TACO1 (BioGRID) [PMID 32877691]; TAF1L (BioGRID) [PMID 36736316]; TBRG4 (BioGRID) [PMID 32877691]; TEFM (BioGRID) [PMID 32877691]; TFAM (BioGRID) [PMID 32877691]; TMEM70 (BioGRID) [PMID 32877691]; TP53BP2 (IntAct/BioGRID/HPRD) [PMID 16169070]; TRMT61B (IntAct/BioGRID) [PMID 29568061]; TRUB2 (BioGRID) [PMID 32877691]; TSFM (BioGRID) [PMID 32877691]; TUFM (BioGRID) [PMID 32877691]; USP13 (IntAct/BioGRID/HPRD) [PMID 16169070]; UTP25 (BioGRID) [PMID 24981860]; VIRMA (BioGRID) [PMID 29507755]; VWA8 (BioGRID) [PMID 32877691]; YBX1 (IntAct/BioGRID) [PMID 22118625, 33961781, 35271311]; YBX2 (BioGRID) [PMID 33961781]; ZNF22 (BioGRID) [PMID 26186194].
MRPL20 is in a complex with DAP3 (CORUM) [PMID 14681386]; GADD45GIP1 (IntAct) [PMID 14681455, 25838379, 26789594, 27023846]; KGD4 (CORUM) [PMID 14681386]; LACTB (CORUM) [PMID 14681386]; MRPL1 (IntAct/CORUM) [PMID 14681386, 14681455, 25838379, 26789594, 27023846]; MRPL10 (IntAct/CORUM) [PMID 14681386, 14681455, 25838379, 26789594, 27023846]; MRPL11 (IntAct/CORUM) [PMID 14681386, 14681455, 25838379, 26789594, 27023846]; MRPL12 (IntAct/CORUM) [PMID 14681386, 14681455, 25838379, 26789594, 27023846]; MRPL13 (IntAct/CORUM) [PMID 14681386, 14681455, 25838379, 26789594, 27023846]; MRPL14 (IntAct/CORUM) [PMID 14681386, 14681455, 25838379, 26789594, 27023846]; MRPL15 (IntAct/CORUM) [PMID 14681386, 14681455, 25838379, 26789594, 27023846]; MRPL16 (IntAct/CORUM) [PMID 14681386, 14681455, 25838379, 26789594, 27023846]; MRPL17 (IntAct/CORUM) [PMID 14681386, 14681455, 25838379, 26789594, 27023846]; MRPL18 (IntAct/CORUM) [PMID 14681386, 14681455, 25838379, 26789594, 27023846]; MRPL19 (IntAct/CORUM) [PMID 14681386, 14681455, 25838379, 26789594, 27023846]; MRPL2 (IntAct/CORUM) [PMID 14681386, 14681455, 25838379, 26789594, 27023846]; MRPL21 (IntAct/CORUM) [PMID 14681386, 14681455, 25838379, 26789594, 27023846]; MRPL22 (IntAct/CORUM) [PMID 14681386, 14681455, 25838379, 26789594, 27023846]; MRPL23 (IntAct/CORUM) [PMID 14681386, 14681455, 25838379, 26789594, 27023846]; MRPL24 (IntAct/CORUM) [PMID 14681386, 14681455, 25838379, 26789594, 27023846]; MRPL27 (IntAct/CORUM) [PMID 14681386, 14681455, 25838379, 26789594, 27023846]; MRPL28 (IntAct/CORUM) [PMID 14681386, 14681455, 25838379, 26789594, 27023846]; MRPL3 (IntAct/CORUM) [PMID 14681386, 14681455, 25838379, 26789594, 27023846]; MRPL30 (IntAct/CORUM) [PMID 14681386, 14681455, 25838379, 26789594, 27023846]; MRPL32 (IntAct/CORUM) [PMID 14681386, 14681455, 25838379, 26789594, 27023846].
MRPL20 is in a complex with MRPL33 (IntAct/CORUM) [PMID 14681386, 14681455, 25838379, 26789594, 27023846]; MRPL34 (IntAct/CORUM) [PMID 14681386, 14681455, 25838379, 26789594, 27023846]; MRPL35 (IntAct/CORUM) [PMID 14681386, 14681455, 25838379, 26789594, 27023846]; MRPL36 (IntAct/CORUM) [PMID 14681386, 14681455, 25838379, 26789594, 27023846]; MRPL37 (IntAct/CORUM) [PMID 14681386, 14681455, 25838379, 26789594, 27023846]; MRPL38 (IntAct/CORUM) [PMID 14681386, 14681455, 25838379, 26789594, 27023846]; MRPL39 (IntAct/CORUM) [PMID 14681386, 14681455, 25838379, 26789594, 27023846]; MRPL4 (IntAct/CORUM) [PMID 14681386, 14681455, 25838379, 26789594, 27023846]; MRPL40 (IntAct/CORUM) [PMID 14681386, 14681455, 25838379, 26789594, 27023846]; MRPL41 (IntAct/CORUM) [PMID 14681386, 14681455, 25838379, 26789594, 27023846]; MRPL42 (IntAct/CORUM) [PMID 14681386, 14681455, 25838379, 26789594, 27023846]; MRPL43 (IntAct/CORUM) [PMID 14681386, 14681455, 25838379, 26789594, 27023846]; MRPL44 (IntAct/CORUM) [PMID 14681386, 14681455, 25838379, 26789594, 27023846]; MRPL45 (IntAct/CORUM) [PMID 14681386, 14681455, 25838379, 26789594, 27023846]; MRPL46 (IntAct/CORUM) [PMID 14681386, 14681455, 25838379, 26789594, 27023846]; MRPL47 (IntAct/CORUM) [PMID 14681386, 14681455, 25838379, 26789594, 27023846]; MRPL48 (IntAct/CORUM) [PMID 14681386, 14681455, 25838379, 26789594, 27023846]; MRPL49 (IntAct/CORUM) [PMID 14681386, 14681455, 25838379, 26789594, 27023846]; MRPL50 (IntAct/CORUM) [PMID 14681386, 14681455, 25838379, 26789594, 27023846]; MRPL51 (IntAct/CORUM) [PMID 14681386, 14681455, 25838379, 26789594, 27023846]; MRPL52 (IntAct/CORUM) [PMID 14681386, 14681455, 25838379, 26789594, 27023846]; MRPL53 (IntAct/CORUM) [PMID 14681386, 14681455, 25838379, 26789594, 27023846]; MRPL54 (IntAct/CORUM) [PMID 14681386, 14681455, 25838379, 26789594, 27023846]; MRPL55 (IntAct/CORUM) [PMID 14681386, 14681455, 25838379, 26789594, 27023846]; MRPL57 (IntAct) [PMID 14681455, 25838379, 26789594, 27023846].
MRPL20 is in a complex with MRPL58 (IntAct) [PMID 14681455, 25838379, 26789594, 27023846]; MRPL9 (IntAct/CORUM) [PMID 14681386, 14681455, 25838379, 26789594, 27023846]; MRPS10 (CORUM) [PMID 14681386]; MRPS11 (CORUM) [PMID 14681386]; MRPS12 (CORUM) [PMID 14681386]; MRPS14 (CORUM) [PMID 14681386]; MRPS15 (CORUM) [PMID 14681386]; MRPS16 (CORUM) [PMID 14681386]; MRPS17 (CORUM) [PMID 14681386]; MRPS18A (IntAct/CORUM) [PMID 14681386, 14681455, 25838379, 26789594, 27023846]; MRPS18B (CORUM) [PMID 14681386]; MRPS18C (CORUM) [PMID 14681386]; MRPS2 (CORUM) [PMID 14681386]; MRPS21 (CORUM) [PMID 14681386]; MRPS22 (CORUM) [PMID 14681386]; MRPS23 (CORUM) [PMID 14681386]; MRPS24 (CORUM) [PMID 14681386]; MRPS25 (CORUM) [PMID 14681386]; MRPS26 (CORUM) [PMID 14681386]; MRPS27 (CORUM) [PMID 14681386]; MRPS28 (CORUM) [PMID 14681386]; MRPS30 (IntAct/CORUM) [PMID 14681386, 14681455, 25838379, 26789594, 27023846]; MRPS31 (CORUM) [PMID 14681386]; MRPS33 (CORUM) [PMID 14681386]; MRPS34 (CORUM) [PMID 14681386].
MRPL20 is in a complex with MRPS35 (CORUM) [PMID 14681386]; MRPS5 (CORUM) [PMID 14681386]; MRPS6 (CORUM) [PMID 14681386]; MRPS7 (CORUM) [PMID 14681386]; MRPS9 (CORUM) [PMID 14681386].